Organism: Homo sapiens
Source: Enrichr library BioPlex 2017
Set type: proteins that physically interact with the named protein or belong to its complex
Resource: http://bioplex.hms.harvard.edu/

Genes (12):
BMP7, CCM2, FAM174A, MAGIX, PDCD10, PGCKA1, PROSER2, RGS2, SNRNP27, STK25, TRAF3IP3, VBP1

Gene list: MST4
